# PKNOX2-AS1

Organism: Homo sapiens
Source: Enrichr library lncHUB lncRNA Co-Expression
Set type: genes whose expression correlates most with the named gene across public RNA-seq samples
Resource: https://amp.pharm.mssm.edu/lnchub/

Genes (100):
- ABR (ABR activator of RhoGEF and GTPase)
- ACCSL (1-aminocyclopropane-1-carboxylate synthase homolog (inactive) like)
- AGPAT1 (1-acylglycerol-3-phosphate O-acyltransferase 1)
- ALX1 (ALX homeobox 1)
- ANKRD53 (ankyrin repeat domain 53)
- AP1S2 (adaptor related protein complex 1 subunit sigma 2)
- C10orf90 (chromosome 10 open reading frame 90)
- C12orf76 (chromosome 12 open reading frame 76)
- C16orf96 (chromosome 16 open reading frame 96)
- C1orf216 (chromosome 1 open reading frame 216)
- CA14 (carbonic anhydrase 14)
- CABLES1 (Cdk5 and Abl enzyme substrate 1)
- CAPN3 (calpain 3)
- CDK2 (cyclin dependent kinase 2)
- CDK5R1 (cyclin dependent kinase 5 regulatory subunit 1)
- CEP295NL (CEP295 N-terminal like)
- CERS1 (ceramide synthase 1)
- CHST10 (carbohydrate sulfotransferase 10)
- CLCN7 (Cl-/H+ antiporter 7)
- CORO2B (coronin 2B)
- CTNS (cystinosin, lysosomal cystine transporter)
- DET1 (DET1 partner of COP1 E3 ubiquitin ligase)
- DIPK1B (divergent protein kinase domain 1B)
- DIPK1C (divergent protein kinase domain 1C)
- DIRAS1 (DIRAS family GTPase 1)
- EDNRB (endothelin receptor type B)
- EFR3B (EFR3 homolog B)
- ETV5 (ETS variant transcription factor 5)
- EXTL1 (exostosin like glycosyltransferase 1)
- FNDC10 (fibronectin type III domain containing 10)
- FZD9 (frizzled class receptor 9)
- GAPDHS (glyceraldehyde-3-phosphate dehydrogenase, spermatogenic)
- GDF1 (growth differentiation factor 1)
- GLMP (glycosylated lysosomal membrane protein)
- GMPR (guanosine monophosphate reductase)
- GNG7 (G protein subunit gamma 7)
- GPR143 (G protein-coupled receptor 143)
- GPR161 (G protein-coupled receptor 161)
- GPSM1 (G protein signaling modulator 1)
- GYG2 (glycogenin 2)
- HSPB2 (heat shock protein family B (small) member 2)
- IGSF11 (immunoglobulin superfamily member 11)
- IP6K1 (inositol hexakisphosphate kinase 1)
- IRF4 (interferon regulatory factor 4)
- ITPKB (inositol-trisphosphate 3-kinase B)
- KDM4D (lysine demethylase 4D)
- LGI3 (leucine rich repeat LGI family member 3)
- LRRN4CL (LRRN4 C-terminal like)
- LZTS1 (leucine zipper tumor suppressor 1)
- MDGA2 (MAM domain containing glycosylphosphatidylinositol anchor 2)
- MGAT5B (alpha-1,6-mannosylglycoprotein 6-beta-N-acetylglucosaminyltransferase B)
- MITF (melanocyte inducing transcription factor)
- MLANA (melan-A)
- MMP17 (matrix metallopeptidase 17)
- MYEF2 (myelin expression factor 2)
- MYO10 (myosin X)
- MYO5A (myosin VA)
- NCKAP5L (NCK associated protein 5 like)
- NES (nestin)
- NRG3 (neuregulin 3)
- OCA2 (OCA2 melanosomal transmembrane protein)
- P2RX7 (purinergic receptor P2X 7)
- PAX3 (paired box 3)
- PHACTR1 (phosphatase and actin regulator 1)
- PHLPP1 (PH domain and leucine rich repeat protein phosphatase 1)
- PKNOX2 (PBX/knotted 1 homeobox 2)
- PMEL (premelanosome protein)
- PPT2 (palmitoyl-protein thioesterase 2)
- PPT2-EGFL8 (PPT2-EGFL8 readthrough (NMD candidate))
- PRMT2 (protein arginine methyltransferase 2)
- PRR3 (proline rich 3)
- RAB38 (RAB38, member RAS oncogene family)
- RGS20 (regulator of G protein signaling 20)
- SIRPA (signal regulatory protein alpha)
- SLC18B1 (solute carrier family 18 member B1)
- SLC24A5 (solute carrier family 24 member 5)
- SNX8 (sorting nexin 8)
- SOX1 (SRY-box transcription factor 1)
- SOX10 (SRY-box transcription factor 10)
- SOX5 (SRY-box transcription factor 5)
- SOX6 (SRY-box transcription factor 6)
- STK32A (serine/threonine kinase 32A)
- SYDE1 (synapse defective Rho GTPase activating protein 1)
- TBC1D16 (TBC1 domain family member 16)
- TECPR2 (tectonin beta-propeller repeat containing 2)
- TFAP2A (transcription factor AP-2 alpha)
- TMCC2 (transmembrane and coiled-coil domain family 2)
- TMEM200C (transmembrane protein 200C)
- TMEM201 (transmembrane protein 201)
- TRIB2 (tribbles pseudokinase 2)
- TSPAN10 (tetraspanin 10)
- TTYH2 (tweety family member 2)
- TYR (tyrosinase)
- TYRO3 (TYRO3 protein tyrosine kinase)
- TYRP1 (tyrosinase related protein 1)
- VAT1 (vesicle amine transport 1)
- ZNF280B (zinc finger protein 280B)
- ZNF362 (zinc finger protein 362)
- ZNF843 (zinc finger protein 843)
- ZNF853 (zinc finger protein 853)
